CAMK2D
Homo sapiens, miEAA, NPInter mature

microRNAs (69):
- hsa-miR-101-3p
- hsa-miR-1183
- hsa-miR-1252-5p
- hsa-miR-130a-3p
- hsa-miR-1322
- hsa-miR-135a-5p
- hsa-miR-135b-3p
- hsa-miR-139-3p
- hsa-miR-144-3p
- hsa-miR-147a
- hsa-miR-147b-3p
- hsa-miR-155-3p
- hsa-miR-15a-3p
- hsa-miR-185-3p
- hsa-miR-1972
- hsa-miR-19a-3p
- hsa-miR-19b-1-5p
- hsa-miR-19b-2-5p
- hsa-miR-200b-3p
- hsa-miR-200c-3p
- hsa-miR-2054
- hsa-miR-21-3p
- hsa-miR-219a-5p
- hsa-miR-24-2-5p
- hsa-miR-27a-3p
- hsa-miR-27b-3p
- hsa-miR-296-3p
- hsa-miR-298
- hsa-miR-299-3p
- hsa-miR-300
- hsa-miR-302c-3p
- hsa-miR-30a-3p
- hsa-miR-30b-3p
- hsa-miR-30c-1-3p
- hsa-miR-30d-3p
- hsa-miR-30e-3p
- hsa-miR-3123
- hsa-miR-3161
- hsa-miR-320b
- hsa-miR-320c
- hsa-miR-320d
- hsa-miR-330-3p
- hsa-miR-340-5p
- hsa-miR-374a-3p
- hsa-miR-374b-3p
- hsa-miR-381-3p
- hsa-miR-410-3p
- hsa-miR-421
- hsa-miR-425-5p
- hsa-miR-4284
- hsa-miR-429
- hsa-miR-4306
- hsa-miR-4311
- hsa-miR-4429
- hsa-miR-4644
- hsa-miR-489-3p
- hsa-miR-490-3p
- hsa-miR-493-5p
- hsa-miR-494-3p
- hsa-miR-519c-3p
- hsa-miR-573
- hsa-miR-579-3p
- hsa-miR-655-3p
- hsa-miR-657
- hsa-miR-664a-3p
- hsa-miR-670-3p
- hsa-miR-7-1-3p
- hsa-miR-7-2-3p
- hsa-miR-744-3p
